Organism: Candida albicans SC5314
Source: Gene Ontology annotations
Aspect: molecular function
Evidence codes: IBA biological aspect of ancestor

Genes annotated directly (1):
- VPS13 (membrane morphogenesis protein): enables, IBA

Further genes annotated to more specific terms (4):
- CAALFM_C407140WA (uncharacterized protein)
- HET1 (Het1p)
- CAALFM_CR09620CA (uncharacterized protein)
- CAALFM_C401140CA (uncharacterized protein)

GO term: phospholipid transfer activity
Removes a phospholipid from a membrane or a monolayer lipid particle, transports it through the aqueous phase while protected in a hydrophobic pocket, and brings it to an acceptor membrane or lipid particle.
Identifier: GO:0120014
Synonyms: phospholipid carrier activity
Parent terms: is a lipid transfer activity
Child terms with annotated genes: ceramide 1-phosphate transfer activity (1); phosphatidic acid transfer activity (3)
